Set: HP_APLASIA_OF_THE_PHALANGES_OF_THE_TOES
Species: Homo sapiens
Database: MSigDB 2026.2.Hs, Human Phenotype Ontology
Description: Aplasia of the phalanges of the toes. Absence of a digit or of one or more phalanges of a toe. [https://orcid.org/0000-0002-0736-9199]
Exact source: HP:0010745

Members (9):
GDF5, HOXD13, EOGT, TBX5, KCNN3, FIG4, VAC14, LMNA, BMPR1B
